Compound: flunarizine
Species: Homo sapiens
Database: DSigDB
Evidence: PubChem bioassay activity

Targets (5):
- TDP1 (tyrosyl-DNA phosphodiesterase 1): Potency 5.3058 uM; Potency 6.6796 uM; Potency 13.3359 uM
- EHMT2 (euchromatic histone lysine methyltransferase 2): Potency 21.1923 uM
- ATAD5 (ATPase family AAA domain containing 5): Potency 23.0999 uM
- STK33 (serine/threonine kinase 33)
- GMNN (geminin DNA replication inhibitor): Potency 19.9526 uM
